# HEADACHE

Organism: Homo sapiens
Source: Enrichr library GWAS Catalog 2025
Set type: genes mapped to variants associated with a trait
Resource: https://www.ebi.ac.uk/gwas

Genes (25):
- ASTN2 (astrotactin 2)
- ATG13 (autophagy related 13)
- BTN2A2 (butyrophilin subfamily 2 member A2)
- CAMK1D (calcium/calmodulin dependent protein kinase ID)
- CFDP1 (chromatin remodeling protein CFDP1)
- CRHR1 (corticotropin releasing hormone receptor 1)
- FHL5 (four and a half LIM domains 5)
- FXN (frataxin)
- HJURP (Holliday junction recognition protein)
- IFT81 (intraflagellar transport 81)
- IRAG1 (inositol 1,4,5-triphosphate receptor associated 1)
- LRP1 (LDL receptor related protein 1)
- MACF1 (microtubule actin crosslinking factor 1)
- MAPT (microtubule associated protein tau)
- MEF2D (myocyte enhancer factor 2D)
- MYO1H (myosin IH)
- NOL4L (nucleolar protein 4 like)
- NUFIP2 (nuclear FMR1 interacting protein 2)
- PHACTR1 (phosphatase and actin regulator 1)
- PRDM16 (PR/SET domain 16)
- PTBP2 (polypyrimidine tract binding protein 2)
- SDR9C7 (short chain dehydrogenase/reductase family 9C member 7)
- STAT6 (signal transducer and activator of transcription 6)
- TRPM8 (transient receptor potential cation channel subfamily M member 8)
- UFL1 (UFM1 specific ligase 1)
